# MP_ABNORMAL_UTERUS_MORPHOLOGY

Organism: Mus musculus
Source: MSigDB 2026.2.Mm, Mammalian Phenotype Ontology

any structural anomaly of the female muscular organ of gestation in which the developing embryo or fetus is nourished until birth

Members (406):
Mipep, Six1, Drd2, Dcaf15, Whrn, Acvr1b, Wwox, Prdm8, Col1a1, Smchd1, Dtnbp1, Ulk3, H1f0, Lhb, Cga, Fau, Lpin2, Nsmce1, Afp, Cbx5, Fbxw16, Map3k8, Prkce, Nsmf, Fancc,
Wdr11, Or1e21, Rasgrp3, Phrf1, Myo6, Cobll1, Sgpl1, Vnn3, Prss35, Chd7, Paxx, Pbld2, Crtc1, Tomt, Hoxa11, Pde11a, Coa5, Mllt6, Islr, Robo2, Errfi1, Prokr2, Cftr, Emx2, Adgrg6,
Akt1, Ppp4r3b, Lhx9, Wnt7a, Bfsp1, Brd9, Shld1, Cenpb, Nphp1, Rras2, Slc29a3, Dusp16, Gab3, Skida1, Gramd2a, Sp4, Kdm5b, Chst2, Mical2, Clec4a4, Fgf20, Prss21, 2210408I21Rik, Prss47, Prss57,
Gdap1, Cldn18, Tacr3, Cnot3, Rab39b, Gpx4, Hcst, Cav1, Cyp19a1, Rbms1, Plcb4, Casr, Ccbe1, Panx2, Mvk, Nr5a2, Itgb7, Nme2, Syngr1, Gpatch3, Sh2b1, Ube2j2, Kremen1, Cct5, Dlg1,
Cpt1c, Lig4, Ifngr1, Cyp7b1, Mesd, Sspo, Fbn1, Gata4, Fads6, Zfp644, Spata46, Xlr3a, Anxa1, Impact, Pgbd1, Btg2, Gpc3, Tlr4, Cbs, Bmpr1b, Cables1, Zc3h12b, Klf11, Naa38, Zfp804a,
Efna5, Dop1a, Hoxa13, Hspg2, Kcnn4, Brca1, Cd5, Epha1, Tedc1, Kiss1r, Marchf3, Cep55, Sugp1, Ggh, Lamc1, Tfap4, Man2b2, Lepr, Ggt1, Mcm8, Zbed3, Fancl, Csf2, Phip, Card11,
Gjb4, Ifng, Ace2, Il11ra1, Acvr2a, Wnt6, Chuk, Aqp4, Hsd17b1, Cnga3, Sacs, Calcrl, Btg1, G2e3, Crlf2, Ngdn, Hsd17b4, Nfam1, Ahr, Tgfb2, Colec10, Sall3, Fadd, Slc2a5, Fsd2,
Hsd17b3, Sybu, Ube3a, Camk1d, Ebf2, Chmp2b, Cadps2, Ash1l, Hacd3, Niban1, Clca1, Cdkn1b, Katnal2, Evc2, Lhfpl2, Disp3, Slc17a8, Edn2, Ptp4a2, Cr1l, Eef2k, Adamts1, Kcnh8, Tdrp, Cdk2,
Cacna2d2, Fam199x, Pgr, Cand1, Pdk2, Tcf23, Bmal1, Kl, Esr1, Lif, Nr2c2, Cxcl17, Star, Trim13, Fshb, Sparcl1, Gnpda1, Sgtb, Lef1, Vdr, Krt72, Mlc1, Ikzf4, Nhsl2, Csf1,
Adamtsl3, Wnt9b, Lzts2, Cyp27b1, Postn, Lingo2, Brip1, Mark2, Lrp2, Ebna1bp2, Slitrk2, Cdh5, Pax2, Adh6a, Hirip3, Ptp4a3, Btbd7, Fgf13, Snd1, Agpat2, Naa10, Arb2a, Bax, Asb7, Naa25,
Mfng, Lgr4, C2cd3, Flt3, Phka1, Trp63, Slco6d1, Chst8, Ptp4a1, Comt, Ctsk, Col17a1, Lhx3, Gng13, Calb1, Ptpn14, Gna15, Kbtbd11, Apom, Prss33, Abca1, Dact1, Mir505, Timm13, Fshr,
Kif6, Prl7d1, Lmx1a, Ap3b1, Lrp11, Otol1, Trappc2, Rnf135, Dnah6, Trim25, Twist1, Sox4, Tmem107, Nr1h2, Ror1, Tnfrsf11b, Cyp11b1, Egfr, Antkmt, Afdn, Gpa33, Fam185a, Papolb, Dock4, Mark4,
Ghr, Elavl1, Rsad1, Lhcgr, Aimp1, Setd3, Satb2, Efemp1, Acsl4, Loxl1, Rpe, Pdxdc1, Gnrh1, Atm, Padi4, Dhx58, Cd44, Cdc73, Zc2hc1c, Notum, Tmem160, Tyrobp, Dnm2, Porcn, Gls2,
Spo11, Gp1bb, Hmga2, Krtap8-1, Kif13a, Egr1, Atp1a1, Rp9, Hoxa4, B2m, Lhx8, Ccl28, Inha, Drgx, Pax8, Parp1, Lypd6, Timp1, Sra1, Fcrla, Adm, Kpna1, Cbl, Slit2, Npc1,
Apc, Dip2c, Gnptab, Il17ra, Slc51b, Cdkn1c, Fat3, Chst10, Spns3, Dipk2b, Mink1, Clic6, Rbm22, Garin1a, Loricrin, Sirt1, Igf2r, Lbr, Nos2, E330023G01Rik, Rgl1, Cst6, Adnp2, Clasp1, Gabrg1,
Ovol1, Gnrhr, Cxcl12, Meox2, Antxr2, Ppm1n, Il15, Mettl14, Snx22, Npr2, Nr2f2, Angptl3, Il9, Tiparp, Rab32, Arid5b, Phb2, Il2rg, Nacc1, Med1, Lmod3, Mgrn1, Chd2, Fzd1, Pten,
Pole2, Hoxa10, Il6ra, Nhlh2, Vgf, Canx

Exact source: MP:0001120
